ASPHD2 (Homo sapiens): relations recorded in curated interaction databases

ASPHD2 interacts with ADAM2 (IntAct/BioGRID) [PMID 28514442, 33961781]; ADAM21 (IntAct/BioGRID) [PMID 28514442]; ADAM32 (IntAct/BioGRID) [PMID 28514442, 33961781]; ADGRG5 (IntAct/BioGRID) [PMID 28514442, 33961781]; B4GALT3 (IntAct/BioGRID) [PMID 26186194, 28514442, 33961781]; C5AR2 (IntAct/BioGRID) [PMID 28514442, 33961781]; CD1B (IntAct/BioGRID) [PMID 26186194, 28514442, 33961781]; CD27 (BioGRID) [PMID 33961781]; CHRNB2 (BioGRID) [PMID 33961781]; CLEC2B (BioGRID) [PMID 33961781]; DLK2 (IntAct/BioGRID) [PMID 28514442, 33961781]; FAM174A (BioGRID) [PMID 33961781]; FAM20B (IntAct/BioGRID) [PMID 28514442, 33961781]; GALNT6 (IntAct/BioGRID) [PMID 28514442, 33961781]; GRPR (IntAct/BioGRID) [PMID 28514442, 33961781]; GXYLT1 (IntAct/BioGRID) [PMID 28514442]; GYPB (IntAct/BioGRID) [PMID 28514442, 33961781]; IZUMO1 (IntAct/BioGRID) [PMID 28514442]; KRTAP15-1 (BioGRID) [PMID 33961781]; LDLRAD1 (BioGRID) [PMID 33961781]; LYPD3 (IntAct/BioGRID) [PMID 26186194, 28514442, 33961781]; LYPD4 (IntAct/BioGRID) [PMID 28514442, 33961781]; MAMDC4 (BioGRID) [PMID 33961781]; MLNR (BioGRID) [PMID 33961781]; PACC1 (IntAct/BioGRID) [PMID 28514442].
ASPHD2 interacts with RNF170 (IntAct/BioGRID) [PMID 28514442, 33961781]; RNF4 (BioGRID) [PMID 29180619]; SPINT2 (IntAct/BioGRID) [PMID 26186194, 28514442, 33961781]; SPRING1 (IntAct/BioGRID) [PMID 28514442, 33961781]; ST3GAL1 (IntAct/BioGRID) [PMID 28514442, 33961781]; ST3GAL2 (IntAct/BioGRID) [PMID 28514442, 33961781]; TAS1R2 (BioGRID) [PMID 33961781]; TOR1A (BioGRID) [PMID 26186194, 33961781].